Transcription factor: TEF (TEF transcription factor, PAR bZIP family member)
Species: Homo sapiens
Database: ChEA3 tissue library, liver
Content: genes co-expressed with the factor in samples of this tissue

Co-expressed genes (300):
LRRC3, SEC14L2, MOGAT2, UROC1, SLC16A2, IVD, PGM1, MYORG, PER3, SUOX, ACOX2, SLC22A7, CYP4F2, DCAF11, DHTKD1, SLC6A12, ABCG8, UPB1, MAOB, SARDH, OGDHL, CYP4F3, PCK2, FAM149A, USH2A,
PEX6, TMPRSS6, SFXN5, KLKB1, TTPAL, CBX7, ALDH8A1, GBP7, FTOP1, NDRG2, RFPL4A, HOGA1, GNAO1, SLC6A1, DMGDH, ACACB, TTC31, BOK, FANCC, SORD, BDH1, AKR1D1, HAO1, PIPOX, SLC27A5,
AZGP1P1, CES3, FMO3, SLC22A1, MMUT, GNE, HSD17B6, ALDH9A1, ADH6, SLC46A3, PIGV, CYP4A11, RNASE13, XDH, ABCC6, RDH16, FETUB, CAMKK2, NR1I2, EHHADH, DPYS, GLYCTK, SLC47A1, FAHD2A, RP11-203F10.1,
CHAD, ARID3C, ALDH5A1, RXRA, CYP4F12, ACBD5, SERPINA4, DHX58, DAO, MTARC2, RBBP9, CYP27A1, GLS2, CRY2, AC005336.4, GGCX, EPHX2, GPD1, AADAT, MTMR4, DHRS1, BHMT2, KLHDC7A, ACSM2B, CAT,
ECHDC2, ACBD4, KLC4, C1S, SCP2, SLC10A1, APBA1, TMT1A, TTC38, SH3BP2, ADH1A, TRIM66, CYP4A22, RAB26, ALDH2, GHR, SIRT3, ETNK2, CMBL, ABCG5, RAPH1, SHMT1, CES1P2, CYP4V2, KLHDC10,
BPHL, C1R, SEC14L4, GLYATL1, PBLD, FTCD, APOL3, PNPO, HNF4A, GBA3, ZFP1, MTARC1, BTD, ACSM5, PARP3, CGNL1, TNFSF10, CYP2J2, SLCO2B1, AZGP1P2, GRHPR, AGMAT, GATM, OXER1, GLYAT,
ALDH4A1, HADH, MAT1A, SERPIND1, IYD, NNT, PEX11A, LDHD, GRAMD1C, IDO2, SLC25A42, RGN, RPSAP70, DBH, ENTPD5, CYP8B1, ACSM2A, TKFC, RP11-359I18.1, ADHFE1, GCDH, FOLH1, PNPLA7, SLC28A1, ABAT,
NAGS, LCAT, TNS2, ASB13, RP11-48B3.2, PAIP2B, CTSO, DGAT2, ALDH6A1, CYP1A2, HMGCL, SLC25A13, SLC6A13, GOLGA6A, SPRYD4, HAO2, THNSL2, SS18L1, ALDH3A2, HJV, TRPV1, OTC, PON1, IL17RC, RP11-125O5.2,
HIBADH, RP11-326A19.5, INHBC, ZNF385B, ALAD, GFRA1, C1RL, PEX5, PPARA, ADH1B, AFM, STEAP3, STX1B, HMGCS2, NUGGC, PPP1R3B, RANBP10, SLC35D1, C3P1, SLC31A1, FMO4, ABHD15, GPAM, TTPA, NBPF13P,
SLC2A4RG, ADH4, CYP2E1, SLC25A20, THNSL1, ACAD10, CNDP1, SLC25A34, ZHX3, ALDH1B1, SOWAHB, AKAP1, ALB, RETSAT, BTN3A3, SERPINC1, MSRA, ETNPPL, BHMT, HAPLN4, ARSD, SLC46A1, GCGR, TMEM25, PECR,
RP11-404E12.1, PHLPP1, MYCL, ALDH7A1, AQP9, TMEM198B, TRIM14, TCEA3, MTHFD1, NR1D2, ABCC6P1, TST, PSD4, MAOA, PHAF1, AMT, PNPLA3, TTBK1, MCCC2, ANO1, ACADL, SLC2A2, NAAA, ALDH1L1, BCKDHB,
FAN1, RORC, F11, SLC38A4, CES1, GPLD1, HAAO, SMIM14, PPP6R2, OAF, SLC45A3, ITIH1, TUBE1, SFXN2, PAH, SAP30L, LIPG, RP5-966M1.6, GSTZ1, BAAT, CYP2A6, HOMER2, PRRG4, DIO1, LPA
